# RDES

Organism: Homo sapiens
Source: Harmonizome dataset CCLE Cell Line Gene Expression Profiles
Set type: cell line
Association: gene-cell line associations by differential expression of gene across cell lines
Measurement: gene expression by microarray

High expression (572):
TAFA5, CCDC140, DENND2C, TSPEAR, FAM66C, XGY2, CYYR1, NKX2-2, XG, BARX1, GRM2, LOC100130219, ZFTA, DEAF1, NELL2, ZFYVE9, RNF141, FBN3, LOXHD1, GYG2, TAF6L, HMCN1, MTUS2, LOC100129098, GNA14,
GSTM5, PAX7, EWSAT1, MYO1H, GOT1L1, NBPF3, ADGRA1, LINC00323, CHAT, NRDC, LMX1A, SLC25A4, ALX3, PAX3, EPB41, WDR70, MSANTD2, FAM171A2, LIPI, CACNB2, TSNAXIP1, AP4B1, PPP2R2A, HOXD10, NCKAP1L,
MIB1, RBM11, CYP4F22, HOXD9, TARBP2, MAPT-AS1, STARD13, ADGRG2, DAB1, HS3ST4, CLCA1, ADRB3, CYP27C1, EBF3, TERB1, ARHGAP17, NPW, ADRA1D, PHF13, TSPYL3, OR8D1, LOC286370, NPTXR, PEX5L-AS2, KCNA2,
EPHA4, KMT2A, RAMP2, LOC100506870, LYRM9, HOXC11, LINGO1, KRABD4, PCDH17, PPP1R1A, KCNE3, PTPN5, SYCP1, SOX6, PCDH11Y, CDH23, ADRA1A, LRRC4C, ZKSCAN2, EFCAB7, IRAG1-AS1, ZSWIM6, LRRC4B, GLG1, HOTAIR,
PELI3, NUDT11, SPHKAP, GAL3ST3, STUM, ABHD6, FCGRT, FBXO15, JAK1, ZNF202, CYRIA, SLC24A3, TBX5, TRMT9B, ANKRD29, TUB, HAP1, CLUL1, TLX1, VAX2, TCERG1L, ZNF876P, CD99, AKAP7, SSH1,
ZNF135, ITFG2, THYN1, ATP11C, PDS5B, LONRF1, CDK13, LRP6, PHOSPHO1, FCHSD2, KMO, NOS1, AMER2, ODF2L, YTHDF2, B3GALT6, ARMC12, POLR2G, MAPT, HOXD11, LMF1, B3GAT1, POLD3, LOC100130428, PREX1,
TEX56P, BTBD17, POU3F1, EHMT2, GLB1L2, HCG22, HOXD13, PRAC1, CLEC4F, PGLYRP2, CLVS2, MDFI, GLI1, RAX, AAAS, TENM1, SBNO1, MMP21, KCNN1, TRAV16, WWOX, PNMA3, OLFM1, EP400, BANF1,
XPO7, TBKBP1, ZFR2, ADAM1A, SELENOH, GDF11, AK7, ACTN2, SOX1, CNMD, DET1, SLC7A10, CACNA1H, TEKT2, LOC284865, TMEM98, XRN2, GPR21, ADRB1, ZNF605, TSPYL5, ZNF84, PKP1, ARHGEF17, SNRPF,
TRPM4, TBL1Y, PRPF40B, FLRT1, XKR4, VPS29, RABGAP1, CRABP1, ACAD8, CUX2, ZNF10, GLB1L3, SYNGR1, MED17, ARX, MED12, KDSR, TGIF2, POLDIP3, TMEM117, SSR4P1, TOX2, ZNF891, ALG6, CCK,
CFAP300, GPR20, FLRT2, ANKRD26P3, SDK1, TSPAN11, ACACB, KIF25-AS1, ALG9, ASAP3, ALDH9A1, PATE2, CAD, GATC, DDB1, GALNTL5, AP2A2, MACROH2A2, CCNL2, ASIC2, OTX2-AS1, CAMK1G, GTF2IRD1, PDE1B, SIM2,
FLJ38379, ZYG11A, SECISBP2, CHCHD7, CROCCP3, SMARCD1, ASGR1, CSKMT, KASH5, CACNA1I, SPATA6, CHST1, TFAP4, FZD8, HOXB13, ESRRB, MEN1, SPPL3, DPYSL4, AMPD2, HIPK1, SRSF12, ITIH4, ZDHHC3, PRSS37,
LOC100506731, STH, GPR17, OR11A1, POU3F2, TGS1, LOC100507351, SCN10A, L1TD1, ACVR1B, LOC283038, TMEM132B, KRABD1, TMEM218, OTX2, PUM1, LOC100505978, CZIB, RBM4B, USP33, USP21, PNMA2, MYL6B, GET1, ERI3,
ARHGEF12, PRND, GFOD3P, WDR93, SAMD14, ZNF704, PRAC2, SPART, DIXDC1, LOC100506368, OPLAH, CTR9, PRKCB, PROCA1, ENY2, ST3GAL3, HOXC12, ZNF837, ZNF513, ZDHHC17, LINC01550, ABRAXAS1, ZNF512, KDM4D, GAS1,
PTGER3, APCDD1, UBE2G2, OPTC, FOXN4, HAPLN4, STX2, PKNOX2, BCL11B, SHISA7, KCNE4, GPR173, EMILIN3, CD99P1, DCLRE1B, CHD3, LRRC56, VWCE, ATP1A1, HECTD4, DDX25, CCS, EIF4ENIF1, PEG3, CACNB3,
MEX3A, PEG3-AS1, KRTAP4-4, DRC4, IFT172, LOC285692, LOC100506331, GIP, SVBP, NPHP4, DYNC2H1, NPBWR2, ARL2, DTNBP1, TAS2R14, MEIS1, TG, CERS5, PTPN13, ZNF516, TRIL, SFXN2, AGO1, COQ5, PRELID3A,
KICS2, ITM2A, EFNB1, NEFH, CRYZL1, HINFP, ANKRD13B, GSTM4, LKAAEAR1, NUDT10, MTERF2, GPATCH3, SEC61A2, GFRA2, PEBP1, AMBN, GPX7, OR12D3, C12orf43, PDE9A, PSMD9, AGBL5, PLAG1, CCDC184, LTA4H,
XRCC5, LOC644135, ZNF641, C20orf181, RBFOX2, NPRL3, CDPF1, SYN1, ACRV1, RPS4Y1, GMEB1, SNX32, TNKS, LDB2, TAB1, TPTE2P6, EPPIN, SV2B, ERFE, VPS72, LOC286177, TRIM33, RPS20, ALX1, SLC26A10P,
RASL10B, SETD1B, NKAIN1, LPAR4, B4GALT6, NKX6-1, CSAD, MYOZ1, LOC283887, TMEM170B, NME4, PGM2L1, SLIRP-OT1, ARL3, LHX5, PPP1R3F, NKX2-3, U2AF1, UBE2N, OTUD3, UBE4B, HTT, NOL9, GIT1, SYT6,
FUS, FAM181B, GPRASP3, CBX2, ZCCHC12, MTG1, LRRC39, RTL6, EIF4G3, SELE, SOX11, MAP7D2, TAF9B, TRAV26-2, HOXD8, B3GNT1, SLAIN1, FZD4, LOC145474, DPF2, ERLIN2, RBM19, NUMA1, OLFM3, HYLS1,
HOOK1, TCHP, ZW10, MTFR1L, OSCP1, PPP1R8, PALB2, ALDH1L1, TRAV6, TSTD2, GABRD, CACHD1, PIK3C3, MTHFSD, ATP4A, NINL, EZH2, NELFCD, CYP2A7, LOC285627, MAGED2, EXOSC10, LOC100128176, TCEA3, ATXN7L3B,
PIN4, ING5, RBBP4, ACAD10, PUS1, CHST5, NNAT, CCND1, ZNF596, SLC16A11, LRRC10B, FBXO44, BHLHE22, ARG1, ENPP3, ANGEL2, RFTN2, FLJ32154, FREM1, OTUB1, TTLL1, ZNF208, HSDL1, ZNF717, VPS37D,
FAM43B, GRP, DLG2, MEIOB, SOX12, ZNF300P1, LOC100506274, TPH1, FNBP4, MIR600HG, ZXDC, NEUROD6, GABBR1, SH3GL3, S100G, EPB41L2, BRD3OS, COL11A2, RIMKLB, ARID1A, TBX3, OR1J2, ZMYM3, SIAH3, RDX,
VMO1, FOXC2, ZNF268, WASF1, TEX26, DAPK1, NMRAL1, MAGED1, RBMXL1, ATP2B3, ID2, RAVER2, DCC, MERTK, SMCP, SHANK3, GAREM2, GNB1, SLC25A33, ERC2-IT1, LRRC63, FAM13C

Low expression (234):
DAAM1, KAT2B, TMEM9B, SAT1, B4GALT4, NUCB2, CAPN8, POU2F3, NEBL, GPI, LRP10, KDM4C, MRGPRX1, DSG1, WDR83OS, LRTM2, PDCD10, ACKR1, TMED1, ERO1A, RPL22L1, ANKRD28, GBE1, SYT5, RPN1,
LRRFIP2, TOB1, CMC1, IL38, BTBD1, H3-4, NEB, SAR1B, PCBD2, SRPRB, SCLT1, NXF3, NMD3, ARPC1B, FCAMR, SPRYD7, SPTY2D1, THOC7, ANKRD37, ARF6, PDHX, SEC24D, PDLIM5, CDKN1A, PRM2,
IGLV5-45, AIG1, RAB7A, ERAP1, QSER1, MANBA, CD68, TRIM47, OR2C1, ITIH5, DIAPH1, PAMR1, NCEH1, GFM1, TKTL2, CNIH1, COMMD2, RANBP6, TMEM14A, WDR41, SPAG1, LHFPL2, NR1D2, SEC24A, KGD4,
ZNF524, EHD4, RAB27A, CELA3B, CRTAM, DHRS7, LNPEP, FAM174A, CLTB, RAB8A, CPEB4, NDUFB5, FUT8, EIF3M, GATAD1, TMED7, HERPUD1, ATP1B3, LOC100288123, CRYBA4, LOC338963, DUSP10, SNX14, EIF2A, SLC35F5,
FAM120A, RIN1, FNIP1, XBP1, HEXB, SELENOT, OR1Q1, ERMP1, CDC42EP3, ASCL2, DDT, SUOX, LINC00310, OSTF1, ANKRD27, TP53AIP1, COLQ, USP38, MRPL3, MLNR, GSDMC, ASTE1, DMAC1, SDHAF1, PDE12,
GOLIM4, CPD, HTR6, TSHZ1, CCPG1, CSNK1A1, SCRN2, EOGT, ASL, SLC33A1, METRN, JUNB, GYG1, KISS1, DENND4C, KRT34, WIPI1, DCUN1D1, RNF13, ABTB2, DCTD, METTL27, RNF7, LOC646214, PDCL2,
SLC41A2, EML3, CCNDBP1, HOGA1, SGMS1, EGFEM1P, PEX13, LIN7C, FAHD2A, PTTG3P, CAMTA2, NATD1, SEL1L, LYSMD3, NKAPP1, ZC3HAV1, BRD10, MYL11, C17orf78, TMX1, MINDY2, PRDM6, KCNJ6, STAT5A, MFSD1,
CLIP1, ATG3, CYLD, HEXA, CDC50A, PTBP3, TBC1D12, PRKCD, PTPN18, EIF2AK3, PERP, ZCCHC9, RRAGA, TMED9, TCP11L1, IGFL1, BFAR, SLU7, ATXN7, FHAD1, MVP, CXXC5, SLCO2A1, SERP1, MRPL40,
ZNF385D, TSC22D2, PHF7, HSPA4L, ATP2C1, TRIML1, OBP2A, ARFIP1, EFCAB11, NEUROG3, SLC12A2, CAST, ALKBH6, ATG4A, CRYBG3, EMILIN1, NCOA7, YIPF5, RIPK1, MRPS30, GM2A, POPDC2, CLDN20, HIGD1A, CARS1,
RDH11, SLC38A4, FZD5, SLC35E1, RAP1GDS1, LACTB, TBX21, CD47, AP4S1
